L-selenocysteine biosynthetic process
Bos taurus, Gene Ontology annotations

The chemical reactions and pathways resulting in the formation of L-selenocysteine, an essential component of glutathione peroxidase and some other proteins.

Identifier: GO:0016260
Synonyms: selenocysteine anabolism; selenocysteine biosynthesis; selenocysteine formation; selenocysteine synthesis
Parent terms: is a amino acid biosynthetic process; is a modified amino acid biosynthetic process; is a proteinogenic amino acid biosynthetic process
Aspect: biological process
Evidence codes: IBA biological aspect of ancestor; IEA electronic annotation; ISS sequence or structural similarity

Genes annotated directly (1):
- SEPHS1 (selenophosphate synthetase 1): involved in, ISS; IBA; IEA
